RENBP (Homo sapiens): relations recorded in curated interaction databases

RENBP interacts with HSPE1 (BioGRID) [PMID 33961781]; P3H1 (IntAct/BioGRID) [PMID 28514442, 33961781]; REN (HPRD) [PMID 11098137]; SCML1 (IntAct/BioGRID) [PMID 32296183]; ZBED1 (IntAct/BioGRID/HPRD) [PMID 16189514].